LY6G6D (Homo sapiens): relations recorded in curated interaction databases

LY6G6D interacts with FAM8A1 (BioGRID) [PMID 33961781]; HSPA5 (BioGRID) [PMID 33961781]; MEOX2 (BioGRID) [PMID 32296183]; NCALD (IntAct/BioGRID) [PMID 32296183]; NCS1 (IntAct/BioGRID) [PMID 32296183]; RNF139 (BioGRID) [PMID 33961781]; SYVN1 (BioGRID) [PMID 33961781]; UBQLN2 (IntAct/BioGRID) [PMID 32296183].